Organism: Rattus norvegicus
Source: miEAA, GO Annotations indirect mature

microRNAs (4):
rno-let-7d-5p, rno-miR-155-5p, rno-miR-29a-3p, rno-miR-9a-5p

microRNA set: multicellular organism aging (GO:0010259)
